# Reduced tissue beta-glucuronidase activity

Organism: Homo sapiens
Source: Human Phenotype Ontology gene annotations

Concentration or activity of beta-glucuronidase (EC 3.2.1.31) below the lower limit of normal. FECH enzyme can be measured in multiple tissues including cultured fibroblasts and leukocytes.

Genes with this phenotype in their diseases (1):
- GUSB (glucuronidase beta): mucopolysaccharidosis type 7 (OMIM:253220, 1/1)

Identifier: HP:0034859
Synonyms: Beta-glucuronidase low in leukocytes
Parent terms: is a Abnormal tissue enzyme concentration or activity
